GO term: larval heart development
Species: Gallus gallus
Database: Gene Ontology annotations
Description: The process whose specific outcome is the progression of the larval heart over time, from its formation to the mature structure. In Drosophila the larval heart (dorsal vessel) is a continuous tube of mesodormal cells that runs beneath the dorsal midline of the epidermis, divided into an anterior aorta and a posterior heart proper.
Identifier: GO:0007508
Parent terms: is a heart development; part of larval development
Aspect: biological process
Evidence codes: IBA biological aspect of ancestor

Genes annotated directly (1):
- A0A8V0ZN40: involved in, IBA
